Organism: Homo sapiens
Source: Enrichr library Azimuth Cell Types 2021
Set type: marker genes of a cell type
Resource: https://azimuth.hubmapconsortium.org/

Genes (10):
CLIC6, CMTM8, FBN2, NDST4, NEDD4, NKAIN2, SGCZ, SST, SYTL5, TAC1

Gene set: SST+ CLIC6+ Layer 1-2 GABAergic Neuron CL0000617
